GO term: T cell receptor signaling pathway
Species: Gallus gallus
Database: Gene Ontology annotations
Description: The series of molecular signals initiated by the cross-linking of an antigen receptor on a T cell.
Identifier: GO:0050852
Synonyms: T lymphocyte receptor signaling pathway; T lymphocyte receptor signalling pathway; T-cell receptor signaling pathway; T-cell receptor signalling pathway; T-lymphocyte receptor signaling pathway; T-lymphocyte receptor signalling pathway
Parent terms: is a antigen receptor-mediated signaling pathway
Aspect: biological process
Evidence codes: IBA biological aspect of ancestor; IEA electronic annotation; ISS sequence or structural similarity

Genes annotated directly (4):
- KHDRBS1 (KH RNA binding domain containing, signal transduction associated 1): involved in, IEA; ISS
- CD3E (CD3 epsilon subunit of T-cell receptor complex): involved in, IEA; ISS
- GATA3 (GATA binding protein 3): involved in, ISS; IEA
- THY1 (Thy-1 cell surface antigen): involved in, ISS

Genes annotated directly: involved in, IBA; IEA (7):
- CD247 (CD247 molecule)
- FYB2 (FYN binding protein 2)
- FYN (FYN proto-oncogene, Src family tyrosine kinase)
- PCASP1 (paracaspase 1)
- SKAP1 (src kinase associated phosphoprotein 1)
- THEMIS (thymocyte selection associated)
- TXK (TXK tyrosine kinase)

Genes annotated directly: involved in, IEA (22):
A0A8V1A2V7 DENND1B EIF2B1 EIF2B2 EIF2B3 EIF2B4 EIF2B5 LCK LOC101748987 NFKBIZ PDE4B PDE4D PTPRC RC3H1 RC3H2 RFTN1 SLC39A6 TNFRSF21 TRAF6 WNK1 ZAP70 ZC3H12A

Genes annotated directly: involved in, IBA (74):
- LOC121106480 (T-cell surface glycoprotein CD8 alpha chain-like)
- LOC121110775 (T-cell surface glycoprotein CD8 alpha chain-like)
- ICOSLG (inducible T-cell costimulator ligand)
- YLEC46 (c-type lectin like 46, MHCY region)
- CD8A (CD8A molecule)
- LOC107049168 (T-cell surface glycoprotein CD8 alpha chain-like)
- BG5 (BG antigen 5, MHCB region)
- A0A8V0Z0Z1
- LOC121106949
- PRAM1 (PML-RARA regulated adaptor molecule 1)
- A0A8V0XS33
- LOC107053306 (T-cell surface glycoprotein CD8 alpha chain-like)
- A0A8V0YZX3
- A0A8V0XE51
- A0A8V0Z0H2
- A0A8V0YTA4
- YLEC44 (c-type lectin like 44, MHCY region)
- LOC121113327
- LOC107053324 (T-cell surface glycoprotein CD8 alpha chain-like)
- A0A8V0X6W0
- BG8 (BG antigen 8, MHCB region)
- LOC121113331
- BTNL15A (butyrophilin like 15A)
- A0A8V0X4K5
- BLEC1 (c-type lectin like 1, MHCB region)
- YLEC8 (c-type lectin like 8, MHCY region)
- A0A8V0Z6S0
- LOC121110778 (T-cell surface glycoprotein CD8 alpha chain-like)
- BLEC3 (c-type lectin-like receptor 3)
- ITK (IL2 inducible T-cell kinase)
- LOC101751912
- CD28 (CD28 molecule)
- LOC100857817 (T-cell surface glycoprotein CD8 alpha chain-like)
- LOC124416945 (T-cell surface glycoprotein CD8 alpha chain-like)
- PTPN22 (protein tyrosine phosphatase non-receptor type 22)
- A0A8V0YZN7
- A0A8V0X4T0
- LOC101747821
- A0A8V0Z7M0
- A0A8V0YZS7
- A0A8V0XU73
- BGV (BG antigen V-region-like, MHCB region)
- A0A8V0XA14
- A0A8V0YZA1
- BTK (Bruton tyrosine kinase)
- A0A8V0YZ20
- VTCN1 (V-set domain containing T cell activation inhibitor 1)
- YLEC50 (c-type lectin like 50, MHCY region)
- YLEC53 (c-type lectin like 53, MHCY region)
- LOC124417056 (T-cell surface glycoprotein CD8 alpha chain-like)
- BG3 (BG antigen 3, MHCB region)
- A0A8V0XJ34
- BTNL13 (butyrophilin like 13)
- BTNL14 (butyrophilin like 14)
- A0A8V0YZP4
- LOC121106473 (T-cell surface glycoprotein CD8 alpha chain-like)
- LOC107049158 (T-cell surface glycoprotein CD8 alpha chain-like)
- LOC121113333
- A0A8V0X6J6
- SIVA1 (SIVA1 apoptosis inducing factor)
- A0A8V0YKA4
- BG1 (BG antigen 1, MHCB region)
- TEC (tec protein tyrosine kinase)
- A0A8V0Z212
- LOC121113234 (T-cell surface glycoprotein CD8 alpha chain-like)
- A0A8V0X6W5
- FYB1 (FYN binding protein 1)
- HHLA2 (HHLA2 member of B7 family)
- LOC121113232 (T-cell surface glycoprotein CD8 alpha chain-like)
- CD276 (CD276 molecule)
- MOG (myelin oligodendrocyte glycoprotein)
- YLEC62 (c-type lectin like 62, MHCY region)
- A0A8V0YZX2
- YLEC12 (c-type lectin like 12, MHCY region)
